GO term: cellular response to hydrogen sulfide
Species: Bos taurus
Database: Gene Ontology annotations
Description: Any process that results in a change in state or activity of a cell (in terms of movement, secretion, enzyme production, gene expression, etc.) as a result of a hydrogen sulfide stimulus.
Identifier: GO:1904881
Synonyms: cellular response to dihydridosulfur; cellular response to sulfane
Parent terms: is a cellular response to chemical stimulus; is a response to hydrogen sulfide
Aspect: biological process
Evidence codes: IEA electronic annotation

Genes annotated directly (1):
- KDR (kinase insert domain receptor): involved in, IEA
